NCOA2 (Homo sapiens): relations recorded in curated interaction databases

NCOA2 interacts with ACTN2 (HPRD) [PMID 15072553]; AHR (BIND/BioGRID/HPRD) [PMID 12024042, 15641800]; AKT1 (BIND) [PMID 15767262]; AKT1S1 (BIND) [PMID 16137620]; ALG13 (BioGRID) [PMID 29395067]; ANKRD11 (BIND/BioGRID/HPRD) [PMID 15184363]; AR (BIND/IntAct/DIP/BioGRID/HPRD) [PMID 9717843, 10454556, 10454563, 10601285, 10935543, 12588987 and 10 more]; ARNT (BioGRID/HPRD) [PMID 12024042, 26350169]; ATR (BioGRID) [PMID 16051665]; BAG2 (BioGRID) [PMID 33961781]; BAX (BIND) [PMID 16137620]; BBC3 (BIND) [PMID 16137620]; BLVRB (BIND) [PMID 16137620]; BRCA1 (BioGRID) [PMID 11085509, 14578343, 16860316]; CAD (BioGRID) [PMID 16051665]; CARM1 (BioGRID/HPRD) [PMID 10381882, 16923966, 18511550]; CC2D1A (BioGRID) [PMID 16051665]; CCND3 (BioGRID/HPRD) [PMID 12130539]; CCNT1 (BIND/BioGRID/HPRD) [PMID 11704662]; CD209 (BIND) [PMID 16137620]; CDC42EP5 (BIND) [PMID 16137620]; CDK4 (BioGRID/HPRD) [PMID 12130539]; CDK5R2 (BIND) [PMID 15767262]; CFAP298 (IntAct) [PMID 35914814]; CHUK (IntAct) [PMID 11971985].
NCOA2 interacts with CNOT3 (BIND) [PMID 16137620]; CPSF1 (BioGRID) [PMID 29395067]; CREBBP (IntAct/BioGRID/HPRD) [PMID 9192892, 9430642, 11971985, 15657427, 15987788, 35831314]; CTNNB1 (IntAct/HPRD) [PMID 12588987]; CYTH2 (BIND) [PMID 16137620]; DDX17 (HPRD) [PMID 11250900]; DDX5 (HPRD) [PMID 11250900]; DLX2 (HPRD) [PMID 11675124]; DLX5 (HPRD) [PMID 11675124]; DPP9 (BIND) [PMID 16137620]; DUSP13A (BioGRID) [PMID 27432908]; DUSP13B (BioGRID) [PMID 27432908]; EGLN3 (IntAct/BioGRID) [PMID 26972000]; EID1 (BioGRID) [PMID 11964378]; EP300 (BIND/BioGRID/HPRD) [PMID 9920895, 10490106, 15731352, 20448036]; ERCC1 (BIND) [PMID 16137620]; ERCC2 (BIND) [PMID 16137620]; ERG (IntAct/BioGRID) [PMID 35140242]; ESR1 (BIND/IntAct/DIP/BioGRID/HPRD) [PMID 9192892, 9338790, 9430642, 9774463, 9875847, 10706629 and 16 more]; ESR2 (BioGRID) [PMID 11014206, 11376110, 11500849, 12554772, 12630920]; ESRRA (BioGRID) [PMID 19462000]; ESRRB (BioGRID/HPRD) [PMID 10598588]; ETV1 (BioGRID) [PMID 14747462]; ETV4 (IntAct/BioGRID) [PMID 35140242]; FEV (IntAct/BioGRID) [PMID 35140242].
NCOA2 interacts with FLII (BioGRID) [PMID 14966289]; FOS (BioGRID) [PMID 18511550]; FOSB (BIND) [PMID 16137620]; FOXJ2 (IntAct/BioGRID) [PMID 25609649]; FUT3 (BIND) [PMID 16137620]; GDF15 (BIND) [PMID 16137620]; GIPC1 (BIND) [PMID 16137620]; GMEB1 (HPRD) [PMID 10692587]; GOLGA2 (BioGRID) [PMID 34079125]; GPI (BIND) [PMID 16137620]; H3-4 (BioGRID) [PMID 14747462]; H4C1 (BioGRID) [PMID 14747462]; H4C11 (BioGRID) [PMID 14747462]; H4C12 (BioGRID) [PMID 14747462]; H4C13 (BioGRID) [PMID 14747462]; H4C14 (BioGRID) [PMID 14747462]; H4C15 (BioGRID) [PMID 14747462]; H4C16 (BioGRID) [PMID 14747462]; H4C2 (BioGRID) [PMID 14747462]; H4C3 (BioGRID) [PMID 14747462]; H4C4 (BioGRID) [PMID 14747462]; H4C5 (BioGRID) [PMID 14747462]; H4C6 (BioGRID) [PMID 14747462]; H4C8 (BioGRID) [PMID 14747462]; H4C9 (BioGRID) [PMID 14747462].
NCOA2 interacts with HIF1A (HPRD) [PMID 10594042]; HNF1B (IntAct/BioGRID) [PMID 35140242]; HNF4A (BioGRID/HPRD) [PMID 9812974]; HNRNPL (BioGRID) [PMID 28611215]; HSPA2 (BioGRID) [PMID 16051665]; ICAM1 (BIND) [PMID 16137620]; IER2 (BIND) [PMID 16137620]; IKBKB (IntAct) [PMID 11971985]; IKBKG (IntAct) [PMID 11971985]; IL11 (BIND) [PMID 16137620]; INSR (BIND) [PMID 16137620]; JUN (HPRD) [PMID 11477071]; JUNB (BIND) [PMID 16137620]; JUND (BIND) [PMID 16137620]; KANK2 (BioGRID) [PMID 17476305]; KCNJ14 (BIND) [PMID 16137620]; KIF5A (HPRD) [PMID 11986669]; KIF5B (HPRD) [PMID 11986669]; KIF5C (HPRD) [PMID 11986669]; KLF15 (IntAct/BioGRID) [PMID 35016035, 35140242]; KLF5 (IntAct/BioGRID) [PMID 35140242]; KLF8 (IntAct/BioGRID) [PMID 35140242]; KLK3 (BIND) [PMID 16137620]; LENG1 (BIND) [PMID 16137620]; LENG8 (BIND) [PMID 16137620].
NCOA2 interacts with LENG9 (BIND) [PMID 16137620]; LHX4 (IntAct/BioGRID) [PMID 35140242]; LIG1 (BIND) [PMID 16137620]; LMNB2 (BIND) [PMID 16137620]; MAD2L1 (BioGRID) [PMID 33961781]; MAGEA10 (IntAct/BioGRID) [PMID 26186194, 26496610, 28514442, 33961781]; MAGEA11 (BioGRID) [PMID 19828458, 20448036]; MED23 (IntAct/BioGRID) [PMID 25281560]; MEF2C (BioGRID/HPRD) [PMID 12130539]; MIF (BioGRID) [PMID 35271311]; MYADM (BIND) [PMID 16137620]; NCOA1 (IntAct/BioGRID) [PMID 9751728, 9774463, 11971985, 18267973]; NCOA3 (IntAct/BioGRID) [PMID 11971985, 18267973, 35831314]; NCOA6 (BioGRID) [PMID 12482968]; NDUFA3 (BIND) [PMID 16137620]; NFIA (IntAct/BioGRID) [PMID 35140242]; NKX2-1 (BIND/BioGRID/HPRD) [PMID 10617585]; NPM1 (BioGRID) [PMID 9192892, 9430642, 12503607, 12612084]; NR1H2 (IntAct/DIP) [PMID 24561505]; NR1H3 (BIND) [PMID 12970175]; NR1I2 (BioGRID) [PMID 23160820]; NR1I3 (IntAct/BioGRID) [PMID 26186194, 28514442, 33961781]; NR2F1 (BioGRID) [PMID 10652338]; NR2F6 (BIND) [PMID 16137620]; NR3C1 (BIND/BioGRID/HPRD) [PMID 9590696, 9920895, 11266503, 11704662, 12151000, 28611094 and 2 more].
NCOA2 interacts with NR3C2 (BIND) [PMID 16061183]; NR4A1 (IntAct/HPRD) [PMID 12082103, 19095693]; NR5A1 (BIND) [PMID 15897460]; NR5A2 (BIND/IntAct/DIP) [PMID 15707893, 15897460, 22504882]; NUP35 (BioGRID) [PMID 32344865]; OAZ1 (BIND) [PMID 16137620]; OPN1LW (HPRD) [PMID 9430642]; PAX8 (IntAct/BioGRID) [PMID 35140242]; PAX9 (IntAct/BioGRID) [PMID 35140242]; PGR (BioGRID) [PMID 16728408, 29202468]; PIAS3 (BioGRID/HPRD) [PMID 12208521]; PIN1 (BIND) [PMID 16137620]; PML (BioGRID) [PMID 9192892, 9430642, 12503607, 12612084, 23542129, 34795231]; PNKP (BIND) [PMID 16137620]; PPARA (IntAct/BioGRID) [PMID 15888456, 21775429]; PPARD (IntAct/BioGRID) [PMID 16930961, 21775429]; PPARG (BioGRID/HPRD) [PMID 10944516, 11500849, 11877444, 15026545, 17513608, 19596656 and 1 more]; PPFIA1 (BioGRID/HPRD) [PMID 11931740]; PPFIA4 (BioGRID) [PMID 11931740]; PRMT1 (BioGRID/HPRD) [PMID 11050077]; PSMB9 (BioGRID/HPRD) [PMID 16957778]; PSMC4 (BIND) [PMID 16137620]; QKI (BioGRID) [PMID 33961781]; QPCTL (BIND) [PMID 16137620]; RARA (BIND/IntAct/DIP/BioGRID) [PMID 9192892, 9430642, 9920895, 12503607, 12612084, 20543827].
NCOA2 interacts with RHOG (BIND) [PMID 15767262]; RIGI (BioGRID) [PMID 32513696]; RORA (HPRD) [PMID 10478845]; RORC (IntAct) [PMID 20203100]; RPS9 (BIND) [PMID 16137620]; RXRA (BIND/IntAct/DIP/BioGRID/HPRD) [PMID 9430642, 9920895, 10835357, 11514567, 11851396, 11981034 and 4 more]; SARS2 (BIND) [PMID 16137620]; SERPINA1 (BIND) [PMID 15767262]; SIGLEC12 (BIND) [PMID 16137620]; SLA (IntAct/BioGRID) [PMID 28514442, 33961781]; SLC30A9 (HPRD) [PMID 15988012]; SMARCE1 (HPRD) [PMID 12145209]; SMG7 (BioGRID) [PMID 29395067]; SNRPA (BIND) [PMID 16137620]; SNRPD2 (BIND) [PMID 16137620]; SNW1 (HPRD) [PMID 11514567]; SOX10 (IntAct/BioGRID) [PMID 35140242]; SOX15 (IntAct/BioGRID) [PMID 35140242]; SOX17 (IntAct/BioGRID) [PMID 35140242]; SOX2 (IntAct/BioGRID) [PMID 28794006, 35140242]; SOX6 (IntAct/BioGRID) [PMID 35140242]; SOX7 (IntAct) [PMID 35016035]; SP7 (IntAct/BioGRID) [PMID 35140242]; SPTBN4 (BIND) [PMID 16137620]; SRCAP (HPRD) [PMID 14500758].
NCOA2 interacts with STAT6 (BioGRID) [PMID 14757047]; SUMO1 (HPRD) [PMID 12060666]; TAF9 (IntAct/BioGRID) [PMID 20195357]; TBC1D17 (BIND) [PMID 16137620]; TBK1 (BioGRID) [PMID 16051665]; TBR1 (IntAct/BioGRID) [PMID 35140242]; TBXA2R (BIND) [PMID 16137620]; TBXT (IntAct/BioGRID) [PMID 35140242]; TCTN2 (IntAct/BioGRID) [PMID 26638075]; TERF2IP (BioGRID) [PMID 34079125]; TFPT (BIND) [PMID 16137620]; TGFB1 (BIND) [PMID 16137620]; THRA (BioGRID) [PMID 11117530, 11435616]; THRB (BIND/BioGRID/HPRD) [PMID 9920895, 10454563, 11435616, 11518802, 12612084]; TIPARP (BioGRID) [PMID 35439318]; TLE3 (BioGRID) [PMID 37689310]; TLX1 (IntAct/BioGRID) [PMID 35140242]; TLX3 (IntAct/BioGRID) [PMID 35140242]; TMEM216 (IntAct/BioGRID) [PMID 26638075]; TNIP2 (BioGRID) [PMID 27609421]; TP53 (IntAct/BioGRID) [PMID 20195357]; TRIM21 (IntAct) [PMID 11971985]; TRIM25 (BioGRID) [PMID 29117863]; TSEN34 (BIND) [PMID 16137620]; TTYH1 (BIND) [PMID 16137620].
NCOA2 interacts with TXNRD1 (IntAct) [PMID 15199063]; TXNRD2 (BioGRID) [PMID 12612084]; UBE2K (IntAct/BioGRID) [PMID 26496610]; UBR5 (BioGRID) [PMID 16051665]; USO1 (BioGRID) [PMID 16051665]; VDR (BIND/IntAct/DIP/BioGRID/HPRD) [PMID 9920895, 10748178, 11514567, 12089346, 12612084, 12893883 and 2 more]; VIRMA (BioGRID) [PMID 29507755]; WDHD1 (BioGRID) [PMID 16051665]; XAB2 (BIND) [PMID 16137620]; YWHAH (HPRD) [PMID 11266503]; ZNF302 (BIND) [PMID 16137620]; ZNF610 (BIND) [PMID 16137620]; ZNF613 (BIND) [PMID 16137620]; ZNF880 (BIND) [PMID 16137620].
NCOA2 is in a complex with CHUK (CORUM) [PMID 11971985]; CREBBP (CORUM) [PMID 11971985]; ESR1 (IntAct) [PMID 11265755, 12630920, 14681455, 26733313]; IKBKB (CORUM) [PMID 11971985]; IKBKG (CORUM) [PMID 11971985]; NCOA1 (CORUM) [PMID 11971985]; NCOA3 (CORUM) [PMID 11971985]; PPARG (IntAct) [PMID 14681455, 15258145]; RARA (IntAct) [PMID 9430642, 14681455, 21152046, 22642567]; RO60 (CORUM) [PMID 11971985]; RXRA (IntAct) [PMID 11981034, 14681455, 17947383, 20063036, 21049972, 21152046 and 3 more].